# dyslipidemias; hiv infections; [x]human immunodeficiency virus disease

Organism: Homo sapiens
Source: Harmonizome dataset GAD Gene-Disease Associations
Set type: disease
Association: gene-disease associations curated from genetic association studies
Measurement: genetic association by data aggregation from genome-wide association and other genetic association studies

disease cluster belonging to disease group metabolic (Genetic Association Database)

Genes (13):
- APOE (apolipoprotein E)
- APOA5 (apolipoprotein A5)
- TNF (tumor necrosis factor)
- LIPG (lipase G, endothelial type)
- LPL (lipoprotein lipase)
- MTTP (microsomal triglyceride transfer protein)
- APOC3 (apolipoprotein C3)
- LIPC (lipase C, hepatic type)
- ABCA1 (ATP binding cassette subfamily A member 1)
- ABCB1 (ATP binding cassette subfamily B member 1)
- CETP (cholesteryl ester transfer protein)
- ADRB2 (adrenoceptor beta 2)
- SCARB1 (scavenger receptor class B member 1)
